Organism: Schizosaccharomyces pombe
Source: PomBase single-locus phenotype annotations

Genes whose perturbation gives this phenotype (1):
- fsv1 (SNARE Stx8): fsv1delta (deletion, microscopy) PMID:33788833

Phenotype: abnormal late endosome morphology
A physical cellular phenotype observed in the vegetative growth phase of the life cycle in which the size, shape, or structure of late endosomes is abnormal.
Identifier: FYPO:0007727
Synonyms: abnormal late endosome morphology during vegetative growth; abnormal prevacuolar compartment morphology; abnormal prevacuolar endosome morphology; abnormal PVE morphology
Parent terms: is a abnormal endomembrane system morphology
